UDP-N-acetylglucosamine 2-epimerase activity
Pseudomonas aeruginosa PAO1, Gene Ontology annotations

Catalysis of the reaction: UDP-N-acetyl-D-glucosamine = UDP-N-acetyl-D-mannosamine.

Identifier: GO:0008761
Parent terms: is a racemase and epimerase activity, acting on carbohydrates and derivatives
Aspect: molecular function
Evidence codes: IBA biological aspect of ancestor; IDA direct assay; IMP mutant phenotype

Genes annotated directly (1):
- wbpI (UDP-2,3-diacetamido-2,3-dideoxy-D-glucuronate 2-epimeras): enables, IMP PMID:10930727; IDA PMID:17346239; IBA
